Gene set: Midazolam
Species: Homo sapiens
Database: Harmonizome dataset CTD Gene-Chemical Interactions
Link: http://ctdbase.org/detail.go?type=chem&acc=D008874
Set type: chemical
Association: gene-chemical associations by manual literature curation
Measurement: association by literature curation

Genes (21):
ABCB11, GABRA6, TRHR, NR1I2, CYP3A5, GABRB3, CYP1A1, GRIN2A, CYP1B1, TSPO, ABCB1, STAR, GAST, SYN1, CYP2D6, CYP2E1, CYP2C9, TRH, CYP3A4, GABRG2, GABRE
